meiotic sister chromatid cohesion, centromeric
Macaca mulatta, Gene Ontology annotations

The cell cycle process in which centromeres of sister chromatids are joined during meiosis.

Identifier: GO:0051754
Synonyms: centromeric meiotic sister chromatin cohesion; meiotic sister chromatid cohesion at centromere; sister chromatid cohesion at centromere at meiosis I
Parent terms: is a meiotic sister chromatid cohesion; is a centromeric sister chromatid cohesion
Aspect: biological process
Evidence codes: IBA biological aspect of ancestor; IEA electronic annotation

Genes annotated directly (2):
- ACSL6 (acyl-CoA synthetase long chain family member 6): involved in, IEA
- PPP2R5D (protein phosphatase 2 regulatory subunit B'delta): involved in, IEA

Genes annotated directly: involved in, IBA (4):
BUB1, BUB1B, PPP2R1A, PPP2R1B
